# Eiken syndrome

Organism: Homo sapiens
Source: Rat Genome Database disease ontology annotations
Evidence codes: EXP inferred from experiment; IAGP association of genotype and phenotype

A bone development disease characterized by severely delayed ossification primarily of the epiphyses, pelvis, hands, and feet and abnormal bone modeling of the hands and feet that has material basis in homozygous or compound heterozygous mutation in the PTHR1 gene on chromosome 3p21.31.

Genes annotated directly (1):
- PTH1R (parathyroid hormone 1 receptor): EXP from CTD; IAGP from ClinVar; IAGP from OMIM; 2 more

Identifier: DOID:0111732
Synonyms: bone modeling defect of hands and feet; Eiken skeletal dysplasia
Parent terms: is a autosomal recessive disease; is a osteochondrodysplasia; is a Congenital Foot Deformities; is a Congenital Hand Deformities
